# USF2 human tf ARCHS4 coexpression

Organism: Homo sapiens
Source: Enrichr library ARCHS4 TFs Coexp
Set type: genes whose expression correlates most with the named gene across public RNA-seq samples
Resource: http://amp.pharm.mssm.edu/archs4

Genes (299):
ABCA7, ABCD1, ABHD17A, ABR, ACADVL, ACIN1, AGAP3, AGPAT3, AKT1, AKT1S1, AKT2, ANAPC2, ANXA11, AP1B1, AP5B1, AP5Z1, APH1A, ARAP1, ARFGAP1, ARHGAP27, ARHGAP30, ARHGAP4, ARHGAP45, ARHGDIA, ARHGEF1,
ARHGEF11, ARHGEF18, ARHGEF2, ARRB2, ARRDC2, ATP13A1, ATP2A3, ATXN2L, ATXN7L3, AXIN1, BCL3, BTBD2, CAMTA2, CAPN15, CAPNS1, CBX7, CD4, CD68, CEBPB, CENPB, CHMP4B, CIC, CLASRP, CLCN7, CLPTM1,
CLUH, CNOT3, CORO1B, CRTC2, CSK, CSNK1D, CSNK1G2, CTDNEP1, CTDSP1, CTSD, CTSZ, CYBA, CYTH1, DCAF15, DENND4B, DGKZ, DHX38, DLST, DNAJB2, DNAJC5, DNM2, DPP7, DUS1L, DVL1, EFHD2,
EHBP1L1, EML3, ENGASE, ERF, ESRRA, FAM53B, FASTK, FBRS, FBRSL1, FBXW5, FCGRT, FERMT3, FHOD1, FLII, FMNL1, FOXO4, FURIN, FZR1, GAA, GAK, GIT1, GMIP, GNAI2, GNB2, GRAMD1A,
GRINA, GRK2, GRK6, GRN, GSK3A, GTPBP6, HDAC10, HLA-B, HNRNPUL1, HNRNPUL2, IFI30, ILRUN, IMPDH1, INF2, INO80E, INPPL1, INTS1, IQSEC1, IRAK1, IRF2BP1, ISY1-RAB43, ITGB2, ITPK1, JADE2, KCNAB2,
KDM5C, KIAA0930, KIFC2, KLF13, KLF16, KMT2B, LAMP1, LAPTM5, LDB1, LENG8, LMF2, LRCH4, LRP10, MAFK, MAN2A2, MAN2B1, MAN2C1, MAP2K2, MAP3K11, MAP7D1, MAPK8IP3, MAPKAPK2, MAZ, MED15, MED25,
MEF2D, MGAT1, MGAT4B, MICAL1, MINK1, MKNK2, MLLT6, MOGS, MXD4, MYO18A, MYO9B, NACC1, NADK, NBEAL2, NCOR2, NDOR1, NELFB, NEURL4, NFKB2, NOP53, NUCB1, OGFR, PACS1, PBX2, PCNX3,
PFKL, PIK3R5, PIP5K1C, PITPNM1, PKN1, PLCB2, PLEKHO2, PNPLA6, PPM1M, PPP1R12C, PPP1R18, PPP1R9B, PPP6R1, PPP6R2, PRKACA, PRKCD, PRKCSH, PRR12, PRRC2A, PSAP, PTK2B, PTPA, PTPN23, RAB1B, RAB35,
RAB5C, RABL6, RALGDS, RAPGEF1, REXO1, RHOT2, RNF166, RNPEPL1, RPS6KA1, RPS6KA4, RUSF1, RXRA, SART1, SBF1, SBNO2, SCAF1, SCRIB, SDF4, SELENOO, SENP3, SEPTIN9, SF1, SH2B1, SH3BP1, SH3BP5L,
SH3GLB2, SIN3B, SIPA1, SIRPA, SKI, SLC15A3, SMG5, SNRNP70, SPI1, SRRM2, STAT6, STK11, STK40, STRN4, STXBP2, SUN2, SUPT5H, SUPT6H, SYMPK, SZRD1, TAOK2, TBC1D9B, TCIRG1, TEPSIN, TESK1,
TFE3, TFEB, TGFB1, TLE5, TLN1, TMC6, TMEM250, TMEM259, TNFRSF14, TNFRSF1B, TNFSF12, TNIP1, TNK2, TOM1, TPCN1, TRABD, TRAPPC10, TRAPPC14, TSC22D4, TWF2, TYK2, TYMP, TYROBP, U2AF2, UBALD2,
UBE2M, UBTF, UBXN6, ULK1, UPF1, USP19, VAC14, VASP, WBP2, WDR81, WDTC1, XAB2, ZBTB7B, ZC3H7B, ZDHHC8, ZMIZ2, ZNF316, ZNF385A, ZNF598, ZNF710, ZNF768, ZNF787, ZNF865, ZYX
